Oprm1
Mus musculus, miEAA, miRTarBase mature

microRNAs (5):
mmu-miR-466k mmu-miR-466i-5p mmu-miR-466l-5p mmu-miR-466d-5p mmu-miR-339-3p
